# inositol 1,4,5-trisphosphate receptor activity involved in regulation of postsynaptic cytosolic calcium levels

Organism: Gallus gallus
Source: Gene Ontology annotations
Aspect: molecular function
Evidence codes: IEA electronic annotation

Any inositol 1,4,5-trisphosphate receptor activity that is involved in regulation of postsynaptic cytosolic calcium ion concentration.

Genes annotated directly (1):
- ITPR1 (inositol 1,4,5-trisphosphate receptor type 1): enables, IEA

Identifier: GO:0098695
Synonyms: IP3 receptor activity involved in regulation of postsynaptic cytosolic calcium levels
Parent terms: is a inositol 1,4,5-trisphosphate-gated calcium channel activity
